dopamine TTD 00007706
Homo sapiens, Enrichr library DSigDB

Set type: genes related to a drug: targets, kinase assay hits, perturbation signatures and literature links
Resource: http://tanlab.ucdenver.edu/DSigDB/DSigDBv1.0/

Genes (13):
ADRA2A, DRD1, DRD2, EHMT2, FEN1, HIF1A, HSD17B10, KDM4E, MPHOSPH8, NFE2L2, RECQL, TDP1, TP53
